Gene list: renal glomerulus
Species: Danio rerio
Database: FishEnrichr library Phenotype GeneRIF Predicted zscore
Set type: genes predicted for the term from their co-expression with genes already linked to it

Genes (93):
ahctf1, akt2, angptl2b, aqp3a, aspm, buc, cav1, cavin1b, ccdc80, cemip2, col12a1b, col1a1b, creb3l2, crispld2, csnk1da, cxcl18b, disp1, dnmt1, dock1, dpt, dusp6, egfra, egr1, fgfr1a, flii,
fn1a, fn1b, foxc1b, fzd2, gna12a, grhl1, havcr1, igf2b, il6st, irf7, itga6b, itgav, itgb1a, itpr3, jdp2b, jmjd6, jupa, kif11, klf4, klf6a, krt8, lama5, ltbp3, lum, lyn,
mafba, mdka, mid1ip1l, mmp14a, mmp14b, mmp15b, mmp2, mpeg1.1, mvp, myh9a, mylipa, myo18ab, myo1cb, notch2, nus1, pard6gb, pdgfrb, pdlim7, piezo1, plxnb2a.1, prdm5, prkci, rgs2, rock2a, scrib,
sdc4, slc20a1b, slc25a25a, spry4, st14a, stat3, stat6, sulf1, svep1, tfap2c, tgfb1a, tnfrsf1a, top2a, tp63, ubr3, vclb, vegfaa, zeb2a
